Organism: Homo sapiens
Source: Enrichr library DGIdb Drug Targets 2024
Set type: protein targets of a drug or compound
Resource: https://dgidb.org/

Genes (10):
- DRD2 (dopamine receptor D2)
- NFIB (nuclear factor I B)
- EHMT2 (euchromatic histone lysine methyltransferase 2)
- RABEP1 (rabaptin, RAB GTPase binding effector protein 1)
- SH2B1 (SH2B adaptor protein 1)
- ABCB1 (ATP binding cassette subfamily B member 1)
- HTR2A (5-hydroxytryptamine receptor 2A)
- DRD1 (dopamine receptor D1)
- ERBB4 (erb-b2 receptor tyrosine kinase 4)
- MC4R (melanocortin 4 receptor)

Gene set: PALIPERIDONE
